# oocyte differentiation (GO:0009994)

Organism: Drosophila melanogaster
Source: FlyEnrichr library GO Biological Process GeneRIF Predicted zscore
Set type: genes predicted for the term from their co-expression with genes already linked to it

Genes (128):
Ada2b, ADD1, Afti, ago, alphaTub67C, AP-1gamma, asp, BicD, bin3, Blm, Brca2, bru1, btz, cal1, Capr, Cenp-C, CG6927, Chd1, chif, chm, cno, CTCF, CycA, CycE, da,
dco, del, dom, Duox, dx, E(bx), E23, east, eIF4E1, elg1, Etl1, fs(1)h, fs(1)M3, fs(1)N, Fs(2)Ket, g, G9a, Girdin, Grip84, grp, Gug, gwl, Gyc76C, H, hang,
hop, Hsf, Jabba, Jarid2, jvl, Kdm5, kis, Larp7, lin, lok, lola, mahe, mask, mnb, msk, msl-1, Mgtor, mu2, mud, mus101, Nedd4, nej, nito, Nost, NSD,
Nup153, Nup358, osa, otu, ovo, Pcl, PDZ-GEF, PolD1, Polr2A, Ptp69D, Pxt, qin, Ranbp21, raptor, Rbf, rdx, RecQ5, rictor, rig, rin, Rme-8, rno, Sas-4, Scm, Sec16,
Set8, Sfmbt, Sirt1, skd, slmb, slpr, smg, SoYb, spd-2, spn-E, srl, SRPK, ssp2, stx, Tao, Tl, Tlk, Top1, Topors, tor, tral, tws, Ubr3, Usp7, wisp,
woc, yem, zld
